protein homodimerization activity
Sus scrofa, Gene Ontology annotations

Binding to an identical protein to form a homodimer.

Identifier: GO:0042803
Parent terms: is a identical protein binding; is a protein dimerization activity
Aspect: molecular function
Evidence codes: IBA biological aspect of ancestor; IDA direct assay; IEA electronic annotation; IPI physical interaction; ISS sequence or structural similarity

Genes annotated directly (6):
- ABAT (4-aminobutyrate aminotransferase): enables, IPI with ABAT PMID:648527
- DPYD (dihydropyrimidine dehydrogenase): enables, IDA PMID:11988088; IDA PMID:8373446; IEA
- HPD (4-hydroxyphenylpyruvate dioxygenase): enables, IDA PMID:1339442; IEA
- LOC733579 (tripartite motif protein TRIM5): enables, IBA
- MDH2 (malate dehydrogenase 2): enables, IDA PMID:8117664
- OXCT1 (3-oxoacid CoA-transferase 1): enables, IDA PMID:12463743; IDA PMID:15388917; IDA PMID:17718512; IDA PMID:20606260; 1 more

Genes annotated directly: enables, IEA (408):
A0A287AD92, A0A287AV28, ABCB10, ABCB7, ABCB9, ABCD1, ABCD2, ABCD3, ABCG1, ABCG4, ACOD1, ACOX1, ACP3, ACSL6, ADA2, ADAM10, ADD2, ADIPOQ, ADRA2A, ADRA2C, ADRB2, ADRB3, AGXT, AIMP1, ALDH1A3,
ALDH3A2, AMHR2, AOC1, AOX1, APOA4, APOE, APPL2, ARNT, ATF2, ATF3, AXIN1, BANF1, BARD1, BAX, BHLHE40, BHLHE41, BLM, BNIP3, BNIP3L, BOK, C16orf89, CACYBP, CADM1, CALCOCO2, CAMK2A,
CANT1, CARNMT1, CAT, CAV2, CBS, CCDC66, CCDC88A, CD4, CDA, CDADC1, CDSN, CENPF, CEP131, CEP135, CEP43, CER1, CHEK2, CHKA, CHMP1A, CHMP4A, CHUK, CIB2, CIDEA, CIP2A, CISD2,
CITED1, CLCN1, CLN6, CLTRN, CNOT9, COL9A1, COL9A3, COMMD1, COQ9, CORO1A, CPOX, CPQ, CRPPA, CRYL1, CSF1, CSF1R, CST7, CYP2R1, DAB2IP, DAPK3, DARS2, DCLRE1B, DGKD, DIAPH3, DNM1,
DNPH1, DNTTIP1, DPY30, DROSHA, DSCAML1, DST, DUSP29, ECE1, EEA1, EFEMP2, EIF2AK1, ENDOG, ENG, ENPP1, EPM2A, ERBB4, ERN1, EXD2, EXT1, F11R, FAP, FBXO4, FCER1G, FECH, FGD4,
FGFR1, FGFR2, FIBIN, FICD, FLRT3, FMR1, FOXP3, FUT9, FXR1, FXR2, FZD9, GADD45A, GBP1, GBP5, GCA, GCH1, GDNF, GEN1, GID8, GLA, GLB1, GLCE, GOLGA5, GOPC, GPD1,
GPD1L, GPRASP3, GREM1, GRHL1, GRHPR, GRM6, GRPEL2, GSS, GSTA4, GSTM3, GYG1, GZMA, HAND1, HAND2, HES1, HESX1, HEYL, HHEX, HIF1AN, HIP1, HIP1R, HM13, HMGCS1, HNF4A, HOGA1,
HPGDS, HSD11B1, HSD17B4, HSPB8, HVCN1, I3LDV8, IKZF3, IL17D, IL17F, IMPA1, IMPA2, INPP5F, IRAK1, IRAK2, IRF3, ISCU, ITPR1, IZUMO3, JAM3, JAML, JCHAIN, JDP2, KCNH2, KIF20B, KLHL7,
KMT2A, KNSTRN, KYAT1, KYNU, LDB1, LOC100521743, LOC100523624, LOC102159422, LOC110258194, LPL, LRP4, LRP6, LRRK2, LYRM4, MAD2L1, MAG, MAP3K11, MAP3K12, MAP3K13, MAP3K5, MASP1, ME3, MFSD1, MID1, MID2,
MIGA2, MIXL1, MMACHC, MORC2, MSH2, MSI1, MSTN, MTHFD1L, MTPAP, MTUS2, MVD, MYH9, MYOD1, MYOM1, MYOM3, MZF1, NAA60, NAALADL1, NACC2, NADK2, NAGA, NEUROG1, NOS2, NPM1, NPR3,
NR0B2, NR2C1, NR2F2, NR6A1, NTRK1, NUDT16, OXA1L, PADI2, PAFAH1B3, PANK3, PARP1, PAXX, PDCD10, PDCD6, PDGFB, PDGFC, PDGFRA, PDK2, PDLIM4, PDXK, PDXP, PECAM1, PEX11A, PEX11B, PEX7,
PHETA1, PHETA2, PIP4K2B, PITPNM1, PLD6, PML, PON1, PON2, PPCS, PPP1R1B, PRKRA, PRMT2, PRPH2, PRPS1, PSAP, PSMD7, PSMF1, PSPH, PTGS2, PTPRO, PTPRT, RAB11FIP2, RAB11FIP3, RABEP1, RABL3,
RACK1, RAP1GAP, RASIP1, RBM11, RBPMS2, RDH5, RELA, RIPK1, RIPK2, RNF40, RNF8, ROM1, RRAGA, S100A5, S100A6, S100Z, SDCBP2, SFPQ, SGSM2, SH3GLB1, SIRT6, SLC11A1, SLC26A5, SLC30A8, SLC39A13,
SLC4A1, SLC51A, SLC8B1, SLIT2, SMAD4, SMCHD1, SMIM1, SNF8, SNX1, SNX6, SNX9, SOD1, SOX6, SP1, SPPL2A, SPPL2C, SPPL3, SRF, SRGAP2, SRM, ST3GAL2, ST6GAL1, STC2, STK10, STK26,
STK4, STOM, STUB1, SUPV3L1, TARBP2, TARS2, TBC1D22A, TCF3, TERF1, TERF2, TERT, TFAP2B, TFAP4, TFRC, THAP1, THBS1, THRSP, TMEM132A, TMEM192, TMEM266, TMIGD1, TNNC1, TOP2A, TOX3, TPCN1,
TPD52, TPPP, TPST1, TREX1, TRNT1, TRPC6, TSC2, TWIST1, TYRP1, TYW5, USF2, UXS1, VPS25, VPS4B, VWA1, WARS1, WHR1, WRN, WWTR1, XDH, XPA, XPNPEP1, XPNPEP3, ZBTB1, ZBTB16,
ZBTB38, ZBTB7B, ZDHHC2, ZDHHC3, ZHX2, ZHX3, ZNF174, ZNF318

Genes annotated directly: enables, IEA; ISS (14):
- CD247 (CD247 molecule)
- HMOX1 (heme oxygenase 1)
- HSPB1 (heat shock protein family B (small) member 1)
- INHBB (inhibin subunit beta B)
- MGAT2 (alpha-1,6-mannosyl-glycoprotein 2-beta-N-acetylglucosaminyltransferase)
- MMUT (methylmalonyl-CoA mutase)
- NR0B1 (nuclear receptor subfamily 0 group B member 1)
- PIP4K2A (phosphatidylinositol-5-phosphate 4-kinase type 2 alpha)
- POU3F3 (POU class 3 homeobox 3)
- RAG1 (recombination activating 1)
- TPI1 (triosephosphate isomerase 1)
- UCP2 (uncoupling protein 2)
- VAPB (VAMP associated protein B and C)
- VIL1 (villin 1)

Genes annotated directly: enables, ISS; IEA (7):
- ANG (angiogenin)
- CGAS (cyclic GMP-AMP synthase)
- DPP4 (dipeptidyl peptidase 4)
- PGRMC1 (progesterone receptor membrane component 1)
- PLN (phospholamban)
- STING1 (stimulator of interferon response cGAMP interactor 1)
- TYROBP (transmembrane immune signaling adaptor TYROBP)

Genes annotated directly: enables, ISS (14):
- AMBP (alpha-1-microglobulin/bikunin precursor)
- APOA1 (apolipoprotein A1)
- BIRC5 (baculoviral IAP repeat containing 5)
- CASR (calcium sensing receptor)
- CRYAB (crystallin alpha B)
- HNF1B (HNF1 homeobox B)
- PTH1R (parathyroid hormone 1 receptor)
- STAT1 (signal transducer and activator of transcription 1)
- STAT3 (signal transducer and activator of transcription 3)
- STAT5B (signal transducer and activator of transcription 5B)
- TGFB2 (transforming growth factor beta 2)
- TLR9 (toll like receptor 9)
- TPM1 (tropomyosin 1)
- TPM4 (tropomyosin 4)
